Kinase: ALPK3 (alpha kinase 3)
Species: Homo sapiens
Database: KEA3, ARCHS4.coexp library
Content: genes co-expressed with the kinase across public RNA-seq samples

Co-expressed genes (300):
ABLIM2, ABRA, ACHE, ACO2, ACTA1, ACTN2, ACTN3, ADPRHL1, ADSS1, AGBL1, AGL, AK1, ALPK2, AMPD1, ANKRD1, ANKRD2, ANKRD23, APOBEC2, ART1, ART3, ASB10, ASB11, ASB15, ASB2, ASB5,
ATP1B4, ATP2A1, ATP2A2, BIN1, BTBD1, CA3, CACNA1S, CACNA2D1, CACNG1, CACNG6, CALML6, CAND2, CAP2, CAPN3, CASQ1, CASQ2, CASTOR2, CAV3, CAVIN4, CFL2, CHRNG, CKM, CKMT2, CLCN1, CLIC5,
CLTCL1, CMYA5, COQ8A, CORO6, COX6A2, COX7A1, CPT1B, CSRP3, CTNNA3, CYB5R1, DCAF6, DDIT4L, DEPTOR, DES, DHRS7C, DMD, DMPK, DNAJB5, DOK7, DUSP13B, DUSP26, DUSP29, DUSP3, DYRK1B, EEF1A2,
ENO3, FABP3, FBP2, FBXO32, FBXO40, FHL1, FHL3, FHOD3, FILIP1, FILIP1L, FITM1, FLNC, FNDC5, FXYD1, FYCO1, GAMT, GOT1, GPD1L, GRIP2, GYS1, HHATL, HJV, HMCN2, HRC, HSPB2,
HSPB3, HSPB6, HSPB7, HSPB8, IDI2, ITGA7, ITGB1BP2, JPH1, JPH2, KBTBD12, KBTBD13, KCNJ11, KCNJ12, KIF13A, KIF1C, KLHL30, KLHL31, KLHL34, KLHL38, KLHL40, KLHL41, LAMA2, LBX1, LDB3, LDHD,
LMCD1, LMOD2, LRRC14B, LRRC2, LRRC20, LRRC30, LRRC39, MACROD1, MAP4, MAPK12, MAST2, MB, MFN2, MLIP, MSS51, MUSTN1, MYADML2, MYBPC1, MYBPC2, MYBPC3, MYF6, MYH1, MYH2, MYH7, MYH7B,
MYL1, MYL11, MYL2, MYL3, MYLK2, MYO18A, MYO18B, MYOG, MYOM1, MYOM2, MYOM3, MYOT, MYOZ1, MYOZ2, MYOZ3, MYPN, NDUFS1, NEB, NEXN, NFE2L1, NMRK2, NNT, NPY6RP, NRAP, NT5C1A,
OBSCN, OGDH, OPTN, PACSIN3, PADI2, PDE4DIP, PDLIM3, PDLIM5, PEBP4, PERM1, PFKFB1, PFKM, PGAM2, PGM1, PHKA1, PHKG1, PKIA, PLCD4, PLN, PLPP7, POPDC1, POPDC2, PPARGC1A, PPP1R12B, PPP1R1A,
PPP1R27, PPP1R3A, PPP1R3B, PPP1R3C, PPP2R3A, PPP2R3B, PRKAA2, PRKACA, PRKAG3, PRKG1, PROB1, PRSS42P, PRSS44P, PRSS45P, PTP4A3, PYGM, RAD23A, RAPSN, RASA4B, RBM24, RHOBTB1, RPL3L, RPL7P3, RRAD, RTN2,
RYR1, S100A1, SAMD4A, SCN4A, SCN5A, SEMA6C, SETD7, SGCA, SGCD, SGCG, SH3BGR, SHISA4, SLC20A2, SLC25A4, SLN, SMCO1, SMPX, SMTNL1, SMTNL2, SMYD1, SNTA1, SORBS1, SPEG, SPTB, SRL,
SRPK3, SSPN, STAC3, STBD1, STYXL2, SVIL, SYNM, SYNPO, SYNPO2, SYNPO2L, SYPL2, TACC2, TBX15, TCAP, TCEA3, TECRL, TMEM38A, TMEM52, TMOD1, TMOD4, TNNC1, TNNC2, TNNI1, TNNI2, TNNI3,
TNNT1, TNNT2, TNNT3, TPM2, TRAK1, TRDN, TRIM54, TRIM63, TRIM7, TRIP10, TTN, TXLNB, UBR3, UCP3, UNC45B, USP13, VGLL2, XIRP1, XIRP2, XPO4, YBX3, YIPF7, ZBTB47, ZNF106, ZYG11B
